Cell type: Lymphatic endothelial cell, Prostate
Species: Mus musculus
Database: CellMarker 2.0
Cell Ontology: CL:0002138
Papers: Regenerative potential of prostate luminal cells revealed by single-cell analysis. Science (New York, N.Y.) 2020 (PMID 32355025)
Tissue: Prostate
Condition: normal

Marker genes (2):
- Pecam1 (platelet/endothelial cell adhesion molecule 1): experiment (PMID 32355025)
- Prox1 (prospero homeobox 1): experiment (PMID 32355025)
